Organism: Homo sapiens
Source: miEAA, GO Annotations indirect mature

microRNAs (155):
hsa-miR-5697 hsa-miR-548ah-3p hsa-miR-4524b-5p hsa-miR-16-5p hsa-miR-4713-3p hsa-miR-548z hsa-miR-124-3p hsa-miR-4709-5p hsa-miR-646 hsa-miR-218-5p hsa-miR-769-3p hsa-miR-1185-1-3p hsa-miR-548x-3p hsa-miR-3650 hsa-miR-136-3p hsa-miR-3942-5p hsa-miR-1271-5p hsa-miR-548aj-3p hsa-miR-6769b-5p hsa-miR-4789-3p hsa-miR-7158-3p hsa-miR-548h-3p hsa-miR-6826-5p hsa-miR-6855-5p hsa-miR-182-5p
hsa-miR-670-3p hsa-miR-4748 hsa-miR-4786-3p hsa-miR-6865-3p hsa-miR-607 hsa-miR-7109-5p hsa-miR-6728-3p hsa-miR-6793-3p hsa-miR-6838-5p hsa-miR-130b-3p hsa-miR-31-5p hsa-miR-92a-2-5p hsa-miR-3912-5p hsa-miR-3620-3p hsa-miR-196a-5p hsa-miR-3124-3p hsa-miR-3163 hsa-miR-548ae-3p hsa-miR-21-5p hsa-miR-6832-3p hsa-miR-4260 hsa-miR-548d-3p hsa-miR-6795-5p hsa-miR-4715-3p hsa-miR-6819-5p
hsa-miR-195-3p hsa-miR-4436b-5p hsa-miR-4528 hsa-miR-2355-5p hsa-miR-361-3p hsa-miR-548bb-3p hsa-miR-6773-3p hsa-miR-103a-3p hsa-miR-505-3p hsa-miR-1275 hsa-miR-6803-5p hsa-miR-6776-3p hsa-miR-4455 hsa-miR-608 hsa-miR-589-3p hsa-miR-6740-5p hsa-miR-6747-5p hsa-miR-6748-3p hsa-miR-95-5p hsa-miR-6867-5p hsa-miR-34a-5p hsa-miR-3154 hsa-miR-6817-5p hsa-miR-503-5p hsa-miR-548at-5p
hsa-miR-1185-2-3p hsa-miR-562 hsa-miR-215-5p hsa-miR-3156-5p hsa-miR-1179 hsa-miR-454-5p hsa-miR-548m hsa-miR-1238-3p hsa-miR-192-5p hsa-miR-16-2-3p hsa-miR-335-5p hsa-miR-29b-2-5p hsa-miR-450a-2-3p hsa-miR-541-3p hsa-miR-6769a-5p hsa-miR-181c-3p hsa-miR-126-3p hsa-miR-6879-3p hsa-miR-548ac hsa-miR-4727-5p hsa-miR-3614-5p hsa-miR-5572 hsa-miR-145-5p hsa-miR-488-5p hsa-miR-4267
hsa-miR-3170 hsa-miR-1277-5p hsa-miR-4769-3p hsa-miR-652-3p hsa-miR-4703-5p hsa-miR-33a-5p hsa-miR-342-5p hsa-miR-15a-5p hsa-miR-1284 hsa-miR-6885-5p hsa-miR-6751-5p hsa-miR-6737-5p hsa-miR-548aq-3p hsa-miR-4464 hsa-miR-548av-3p hsa-miR-4651 hsa-miR-5002-5p hsa-miR-424-5p hsa-miR-4665-5p hsa-miR-625-5p hsa-miR-548j-3p hsa-miR-1-3p hsa-miR-18a-5p hsa-miR-4524a-5p hsa-miR-6887-5p
hsa-miR-6509-3p hsa-miR-4470 hsa-miR-26b-5p hsa-miR-96-5p hsa-miR-466 hsa-miR-210-3p hsa-miR-101-3p hsa-miR-15b-5p hsa-miR-7977 hsa-miR-340-5p hsa-miR-574-5p hsa-miR-497-5p hsa-miR-324-5p hsa-miR-421 hsa-miR-654-5p hsa-miR-548am-3p hsa-miR-4421 hsa-miR-551b-5p hsa-miR-223-5p hsa-miR-4643 hsa-miR-195-5p hsa-miR-6812-5p hsa-miR-6856-3p hsa-miR-328-5p hsa-miR-5699-3p
hsa-miR-196b-5p hsa-miR-3671 hsa-miR-4664-5p hsa-let-7f-2-3p hsa-miR-142-3p

microRNA set: proximal/distal pattern formation (GO:0009954)
